Organism: Homo sapiens
Source: ChEA3 tissue library, lung
Content: genes co-expressed with the factor in samples of this tissue

Co-expressed genes (300):
RP11-488C13.1, INKA2, RP11-176H8.3, RP11-753C18.8, PABIR3, H2AZP3, MRPL49P1, LCTL, GCNA, RTP1, GNL2, RP13-104F24.3, HDAC6, RP11-6J24.3, KDM2B, VPS33B, RPS23P6, CHCHD5, AIPL1, KARS1P3, RP11-483G21.3, KRTAP9-6, CH507-9B2.9, GPRASP3, ZNF763,
ZNF611, TERF1P5, TRIM63, HTR7P1, RPL29P25, RABL2B, KCNJ11, DDX51, GRIK1, ASB11, SAC3D1, ELOCP33, YPEL1, MTF1, RPL26P37, ZNF148, GAL3ST1, CACNB3, SPATA31A7, CBX4, OAZ2, AC092933.4, CTXND1, KCTD18, WFDC8,
THNSL1, OSGEP, PRSS27, RP11-162A23.5, SLC13A1, CTD-2063L20.1, ZCCHC9, ARID3B, ART3, NCKAP5, GINS4, ZNF554, PACSIN3, AACS, HAVCR2, CCDC62, RP11-77H9.1, IMP4, RP11-796G6.1, AC005752.10, RP11-32B5.1, FRMPD1, CASP9, TMEM44, KHDC1,
HCAR1, MYO18A, SLC35G5, MINDY2, TNFRSF13B, AC009967.3, PANO1, IAPP, BCL2L14, PDILT, ZNF724, MSS51, ZNF962P, RPL21P106, ZNF347, ZNF431, AC016582.2, RP11-270M14.1, HSPD1P6, RPAIN, ZNF283, FBXL8, BCLAF3, AQP6, AC022210.2,
RPL24P2, AC016712.1, LY6G5B, STX7, NT5DC3, P3H4, HMGB1P39, GRAMD4P3, EBPL, RP11-451M19.2, MSH5, RP11-566K19.12, ZNF70, C2orf15, CLCN3P1, CDK19, AC025335.1, RPL21P126, CDC42EP2, SLC35A3, VKORC1L1, BST1, CREG2, NPAT, SLC6A16,
DNAJC5G, FRG2, RP1-228H13.1, KLHL35, KIF17, ACTR1A, RPL13AP3, CCDC38, RANBP3, FKBP2, RPL15P2, LRRC37A17P, KLHL25, CLDN16, AP000347.2, NLRX1, LIX1, G6PC2, USP13, USP29, RP11-731J8.1, RETREG2, AUNIP, DDB2, DNAJC5B,
RP11-209M4.1, ZNF275, SVOP, PRORSD1P, CTC-559E9.6, RP11-234A1.1, PSMD10P2, CYP1A2, RBM20, CAPRIN2, TMEM220, AC005154.7, DNAJC28, HAP1, E2F3P2, GALNT6, NAIF1, RAB42, ZFP82, POLR2J2, EXOC3L2, PRELID3A, CMBL, CEP112, C1QTNF2,
ODAPH, AC110926.4, LAT2, HSFY2, RP11-248J23.5, RDH13, CTD-2542C24.2, GGT5, ZNF599, PIGW, AGBL4, FNDC4, RP11-382D8.5, ZNF101, AC136616.1, TSEN54, FEM1A, ACP7, DENND5B, HOGA1, CLHC1, ACBD7, CHST9, FTLP3, TNNT2,
MOCOS, TMPRSS12, NOM1, UEVLD, MPV17L, ACAN, SLC25A16, RP11-305B6.1, EXOC8, CLN3, GTF3C4, TTLL2, RHOBTB3, APAF1, ALG9, NIPAL1, GGA1, IVD, KRABD3, TMEM186, FDXACB1, TGFB1I1, LHFPL5, LCAT, ZNF8,
SLU7, SSX1, RPL32P3, CCDC28A-AS1, ZNF689, LRRC57, SIX3, RP11-454F8.2, LRTM2, CCDC74BP1, RP11-492M23.2, RMND5B, RP11-722G7.1, ZNF90, PCSK7, PMM2, ZNF613, MLIP, CMC4, NLRP8, SPRYD4, PDZD7, LSM11, KCNG4, ARHGAP33,
SPOP, RRAS, IMMP1L, VENTXP4, ZNF544, FBXW12, LARP7, CASQ2, BOLL, GS1-309P15.4, UBXN11, DNAJC24, RP11-33O4.2, RP11-820K3.3, LACTB, CIBAR1P2, RP11-531F16.3, ZNF257, TTPAL, MRPL48, VRK3, RP1-34L19.1, HCN1, SYNPO2L, USP9YP3,
MPLKIP, MPP4, SPATA31C1, RPL21P131, TREML2, RP11-480I12.9, PRND, COG5, SLC30A8, DISP2, MKRN2OS, HSP90AB7P, RPS3AP44, RP1-27O5.3, ZNF764, FUT2, RP11-1348G14.1, ARL16, RPL21P119, PAQR6, SLC4A1AP, NDUFA6, SHE, MORN4, AP1S3

Transcription factor: ZNF660 (zinc finger protein 660)
